Gene list: MDAMB435S
Species: Homo sapiens
Database: Harmonizome dataset DepMap CRISPR Gene Dependency
Link: https://depmap.org/portal/cell_line/ACH-000884
Set type: cell line
Association: gene-cell line associations by sensitivity of cell line to gene knockdown
Measurement: relative cell proliferation

Genes (287):
ZMPSTE24, SPSB1, APOBEC3G, MAGEA8, DSTYK, CBX7, MFF, OR4D5, JHY, TGFA, PNPLA5, DMC1, USP3, DNAJC21, PLAA, FLYWCH1, TNFRSF25, CCDC14, KIF2A, CIMIP1, SEMA3G, FNDC5, LMNB2, OR10G4, GGT5,
USP14, NKTR, MAP2K1, NFATC2, SNCAIP, SLC12A1, ALDH3B2, MAP2, PRAMEF11, BAIAP2L2, HS6ST3, API5, ECHS1, TMEM82, MAFF, TFAP2C, TRNP1, KRTAP19-3, ZNF384, PXK, ITGAD, ACY1, INSC, TNK2, PLEKHG5,
COG5, EEF2K, LRRC15, BRAF, CBX6, UFSP2, KCNG1, CORT, JADE3, RXFP1, GALR3, SYNJ2, PIM3, ESM1, KHSRP, BCL9, PINX1, PYHIN1, MPPED1, MTHFR, NNMT, SLC26A11, TACR3, SPRING1, PSG4,
ESPN, SUCLG1, AHSA1, PRDX2, FAM161B, NRM, IQCF6, PEX10, AGTRAP, CIITA, SOX10, SLC6A7, MITF, GZMA, DUSP4, CHID1, CPNE4, MYOM3, MFAP2, STPG2, ZNF786, DPPA5, RABEPK, SEMA3F, ZCCHC7,
PGC, COL4A4, ADNP, MTHFSD, ACBD3, GOLT1B, FANCE, HSD17B4, ADGRE2, ARHGAP39, SLC8A3, S100A14, ODR4, TAFA1, CLCN6, ZNF646, SDHAF4, HNF1A, AGO2, KIFBP, LATS2, OR8B2, NID2, DET1, NQO1,
COP1, ANXA6, FUCA1, GAA, ZNF317, WNT5A, PIWIL2, SIDT2, KCNE2, POFUT2, FRMD4B, TESPA1, GNB3, FOXG1, CILP, FAM3D, MED13, HES2, IQCE, SHB, GSDMC, RHOH, ZNF114, PHLDB3, KIF3A,
CT55, GDPD5, CEP170, TENM4, RPRM, GJB3, EMILIN1, TIAL1, FBXO46, MECR, CALM3, SLC6A8, TSKU, RAP1GAP, PPP1R16A, SLTM, MAP2K2, GSDMD, CYP1A2, WDTC1, EGFL7, IL40, ZEB2, TRAPPC9, MYL4,
ST6GALNAC4, EMC2, TNXB, OR1A1, IFNA1, TSSC4, VSX2, COL6A2, MINAR1, OR10G9, OSBPL7, ZNF462, CACNA1D, SETD1B, ECEL1, SRSF4, MKRN1, BSN, PZP, LHX9, OR4C13, COQ7, SLC7A1, MRPL22, GIGYF1,
MBIP, FURIN, NACC2, ATG4B, EPHA10, HADH, PARL, KRTAP19-4, KDELR3, XKR8, ELAVL1, OR1J1, ITPR1, PLA2G6, H3C11, CEP55, RLIM, GSX1, GFY, FASN, ATP8B3, TH, KCNH3, STARD5, RALGAPA1,
PICK1, IRS2, ELFN2, NCR3, PAPPA2, DNMT3L, NTMT1, RHOBTB3, DCAF15, TMPRSS13, SCNN1G, PRTN3, RBIS, CYB5B, TUBB2A, PGM3, EDARADD, BHLHA15, OR13C3, LMOD3, MSGN1, IGF1R, STK40, TRIB1, CBY1,
NDUFA5, KNG1, SYT16, COMMD5, CPNE7, KIF21B, PIEZO1, LEMD3, COG7, NDUFA3, NKAIN4, SREBF1, UBB, SIN3B, SH3BP4, SDHAF2, KPNA2, OR8A1, AADACL4, H4C6, AOC2, JRKL, EPHA2, KRTAP13-1, CCDC142,
SREK1, CFHR3, TEX15, MAPRE1, PRRT3, ADORA1, NMBR, PTP4A2, CHRNA4, NSUN5, ALDH8A1, ABHD14B
